Organism: Homo sapiens
Source: Enrichr library Azimuth 2023
Set type: marker genes of a cell type
Resource: https://azimuth.hubmapconsortium.org/

Genes (9):
- ADGRF2P (adhesion G protein-coupled receptor F2, pseudogene)
- ERBB4 (erb-b2 receptor tyrosine kinase 4)
- ITGA1 (integrin subunit alpha 1)
- NEGR1 (neuronal growth regulator 1)
- NXPH1 (neurexophilin 1)
- RND3 (Rho family GTPase 3)
- SEMA5A (semaphorin 5A)
- SST (somatostatin)
- ZNF536 (zinc finger protein 536)

Gene list: Motor Cortex-cross-species cluster-Sst+ GABAergic Neuron 5
